Organism: Rattus norvegicus
Source: Rat Genome Database disease ontology annotations
Evidence codes: IEP expression pattern; ISO sequence orthology

Genes annotated directly (35):
- Cdkn2a (cyclin-dependent kinase inhibitor 2A): ISO PMID:21108731 | treatment, ISO PMID:23207764
- Efemp1 (EGF-like fibulin extracellular matrix protein 1): ISO PMID:17872905
- Tp53 (tumor protein p53): ISO PMID:19500727
- Bmal1 (basic helix-loop-helix ARNT like 1): ISO PMID:16847346
- Arhgap1 (Rho GTPase activating protein 1): ISO PMID:17227869
- Mapt (microtubule-associated protein tau): ISO PMID:16171847
- Hmgb1 (high mobility group box 1): ISO PMID:21828285
- Bub3 (BUB3 mitotic checkpoint protein): ISO PMID:16476774
- Kl (Klotho): ISO from CTD PMID:25550330; ISO PMID:9363890
- Fgf23 (fibroblast growth factor 23): ISO PMID:18729070; ISO PMID:19500727
- Cwc27 (CWC27 spliceosome associated cyclophilin): ISO PMID:31466081
- Ext1 (exostosin glycosyltransferase 1): IEP PMID:22339633
- Igf1r (insulin-like growth factor 1 receptor): ISO PMID:19500727
- Ercc6 (ERCC excision repair 6, chromatin remodeling factor): ISO from CTD PMID:25440059
- App (amyloid beta precursor protein): ISO from CTD PMID:23129026
- Foxo1 (forkhead box O1): ISO PMID:23673876
- Eif5a2 (eukaryotic translation initiation factor 5A2): ISO PMID:21612665
- Ercc1 (ERCC excision repair 1, endonuclease non-catalytic subunit): ISO PMID:22323595
- Bcl2 (BCL2, apoptosis regulator): treatment, ISO PMID:21359432
- Apol2 (apolipoprotein L2): ISO PMID:31466081
- Gsr (glutathione-disulfide reductase): ISO PMID:16542809 | treatment, ISO PMID:21903878
- Polg (DNA polymerase gamma, catalytic subunit): ISO PMID:15164064
- Coq7 (coenzyme Q7, hydroxylase): ISO PMID:19478076
- Brca1 (BRCA1, DNA repair associated): ISO PMID:12533509
- Mt1a (metallothionein 1a): ISO PMID:18410310
- Mdm2 (MDM2 proto-oncogene): ISO PMID:23766372
- Zmpste24 (zinc metallopeptidase STE24): ISO PMID:19014358
- Cdc14b (cell division cycle 14B): ISO PMID:21262768
- Wrn (WRN RecQ like helicase): ISO from CTD PMID:21267443
- Cdkn1a (cyclin-dependent kinase inhibitor 1A): ISO PMID:23207764
- Hells (helicase, lymphoid specific): ISO PMID:15105378
- Bax (BCL2 associated X, apoptosis regulator): treatment, ISO PMID:21359432
- Htra2 (HtrA serine peptidase 2): ISO PMID:22976834
- Nudt1 (nudix hydrolase 1): ISO PMID:21538080
- Nfe2l2 (NFE2 like bZIP transcription factor 2): treatment, ISO PMID:19443193

Further genes annotated to more specific terms (29):
Ank3, Banf1, Cisd2, Clrn1, Eef1e1, Eya1, Gh1, Glo1, Greb1l, Hif1a, Igf1, Kmt2d, Lmna, Mtx2, Pax1, Pdgfrb, Pold1, Polr3a, Ptpn11, Pycr1, Scn5a, Sirt6, Six1, Six5, Slc25a24,
Sprtn, Sun1, Tfap2a, Vcpip1

Disease: Premature Aging
Changes in the organism associated with senescence, occurring at an accelerated rate.
Identifier: DOID:9002644
Parent terms: is a Signs and Symptoms; is a Diseases of the Aged
Child terms with annotated genes: Wolfram syndrome 2 (1); branchiootorenal syndrome (10); progeria (17); Werner syndrome (4); Lessel-Kubisch Syndrome (1)
